stomach carcinoma
Rattus norvegicus, Alliance of Genome Resources disease annotations

A stomach cancer that is located in the stomach.

Identifier: DOID:5517
Synonyms: cancer of the stomach; carcinoma of stomach; gastric carcinoma
Parent terms: is a stomach cancer; is a carcinoma
Child terms with annotated genes: gastric adenocarcinoma (52); gastric cardia carcinoma (2); gastric body carcinoma (1)
Evidence codes: IEA electronic annotation; IEP expression pattern

Associated genes (36):
- Mmp9 (matrix metallopeptidase 9): marker, IEP PMID:20434464
- Grb7 (growth factor receptor bound protein 7): marker via orthology, IEA based on GRB7 (Hsa)
- Rnf43 (ring finger protein 43): implicated via orthology, IEA based on RNF43 (Hsa) | marker via orthology, IEA based on RNF43 (Hsa)
- Kras (KRAS proto-oncogene, GTPase): implicated via orthology, IEA based on KRAS (Hsa)
- Atp6v1c1 (ATPase H+ transporting V1 subunit C1): marker via orthology, IEA based on ATP6V1C1 (Hsa)
- Mmp1 (matrix metallopeptidase 1): marker via orthology, IEA based on MMP1 (Hsa)
- Xrcc1 (X-ray repair cross complementing 1): implicated via orthology, IEA based on XRCC1 (Hsa)
- Mmp2 (matrix metallopeptidase 2): marker, IEP PMID:20434464
- Cblb (Cbl proto-oncogene B): marker via orthology, IEA based on CBLB (Hsa) | implicated via orthology, IEA based on CBLB (Hsa)
- Kdm4a (lysine demethylase 4A): marker via orthology, IEA based on KDM4A (Hsa)
- Birc5 (baculoviral IAP repeat-containing 5): marker, IEP PMID:12854136
- Slc3a2 (solute carrier family 3 member 2): marker via orthology, IEA based on SLC3A2 (Hsa)
- Parp1 (poly (ADP-ribose) polymerase 1): implicated via orthology, IEA based on PARP1 (Hsa)
- Fgfr2 (fibroblast growth factor receptor 2): implicated via orthology, IEA based on FGFR2 (Hsa)
- Bcl2l10 (Bcl2-like 10): implicated via orthology, IEA based on BCL2L10 (Hsa)
- Azgp1 (alpha-2-glycoprotein 1, zinc-binding): marker via orthology, IEA based on AZGP1 (Hsa)
- Bcor (BCL6 co-repressor): implicated via orthology, IEA based on BCOR (Hsa)
- Cbx7 (chromobox 7): marker via orthology, IEA based on CBX7 (Hsa)
- Letmd1 (LETM1 domain containing 1): marker via orthology, IEA based on LETMD1 (Hsa)
- Mutyh (mutY DNA glycosylase): implicated via orthology, IEA based on MUTYH (Hsa)
- Spint1 (serine peptidase inhibitor, Kunitz type 1): marker via orthology, IEA based on SPINT1 (Hsa)
- Erbb2 (erb-b2 receptor tyrosine kinase 2): marker via orthology, IEA based on ERBB2 (Hsa)
- Sparc (secreted protein acidic and cysteine rich): marker, IEP PMID:12359048
- Tnfaip3 (TNF alpha induced protein 3): marker via orthology, IEA based on TNFAIP3 (Hsa)
- Erbb3 (erb-b2 receptor tyrosine kinase 3): marker via orthology, IEA based on ERBB3 (Hsa)
- Kdm4c (lysine demethylase 4C): marker via orthology, IEA based on KDM4C (Hsa)
- Ccnd2 (cyclin D2): implicated via orthology, IEA based on CCND2 (Hsa) | marker via orthology, IEA based on CCND2 (Hsa)
- Mre11 (MRE11 double strand break repair nuclease): implicated via orthology, IEA based on MRE11 (Hsa)
- Mdc1 (mediator of DNA damage checkpoint 1): marker via orthology, IEA based on MDC1 (Hsa)
- Kmt2c (lysine methyltransferase 2C): marker via orthology, IEA based on KMT2C (Hsa)
- Kdm5a (lysine demethylase 5A): marker via orthology, IEA based on KDM5A (Hsa)
- Brca1 (BRCA1, DNA repair associated): marker via orthology, IEA based on BRCA1 (Hsa)
- Mmp1b (matrix metallopeptidase 1b (interstitial collagenase)): marker via orthology, IEA based on MMP1 (Hsa)
- Xpo1 (exportin 1): marker via orthology, IEA based on XPO1 (Hsa)
- Erbb4 (erb-b2 receptor tyrosine kinase 4): marker via orthology, IEA based on ERBB4 (Hsa)
- Cdkn1a (cyclin-dependent kinase inhibitor 1A): marker via orthology, IEA based on CDKN1A (Hsa)

Further genes annotated to more specific terms (50):
Abca13, Alb, Alx4, Amigo2, Apc, Apoc1, Apoc3, Arid1a, Cat, Cd44, Cdh1, Cdk12, Dnmt3b, Gli1, Gpx1, Gpx4, Hnrnpa0, Il1b, Il6, Irf1, Itgb1, Itgb2, Itgb3, Itgb6, Itgb7,
Kmt2d, Map2k4, Mapk14, Mir20a, Mir31, Plce1, Pmepa1, Pole, Ptpn13, Ptpra, Ptprz1, Rac1, Rnaset2, Rnaset2-ps1, RT1-Ba, Rtel1, Slc7a5, Smo, Stat1, Stat4, Stat5a, Stat5b, Stat6, Tp53, Ubr5
